GO term: rescue of stalled mitochondrial ribosome
Species: Sus scrofa
Database: Gene Ontology annotations
Description: A process of mitochondrial translational elongation that takes place when a mitochondrial ribosome has stalled during translation, and results in freeing the ribosome from the stalled translation complex.
Identifier: GO:7770016
Parent terms: is a mitochondrial translational elongation; is a rescue of stalled cytosolic ribosome
Aspect: biological process
Evidence codes: IEA electronic annotation

Genes annotated directly (3):
- MRPL58 (mitochondrial ribosomal protein L58): involved in, IEA
- MTRES1 (mitochondrial transcription rescue factor 1): involved in, IEA
- MTRFR (mitochondrial translation release factor in rescue): involved in, IEA
